GO term: Tapasin-ERp57 complex
Species: Canis lupus familiaris
Database: Gene Ontology annotations
Description: Subunit of the MHC class I peptide loading complex (GO:0042824) (=PLC) involved in the assembly of the heavy-chain-beta2-microglobulin dimers of the MHC class I molecules that fold with eight to ten residue peptides in the endoplasmic reticulum. Required for the inhibition of the reduction of the disulfide bonds of the heavy chains and the assembly and stabilization of the PLC, suggesting it may play a structural rather than a catalytic role.
Identifier: GO:0061779
Parent terms: is a membrane protein complex; is a endoplasmic reticulum protein-containing complex; part of MHC class I peptide loading complex
Aspect: cellular component
Evidence codes: IEA electronic annotation

Genes annotated directly (1):
- PDIA3 (protein disulfide isomerase family A member 3): part of, IEA
